Organism: Homo sapiens
Source: miEAA, NPInter precursor

microRNAs (1):
- hsa-mir-107

microRNA set: TTC28-AS1
